Organism: Homo sapiens
Source: Gene Ontology annotations
Aspect: biological process
Evidence codes: IEA electronic annotation; IMP mutant phenotype; ISS sequence or structural similarity

Genes annotated directly (9):
- CHD7 (chromodomain helicase DNA binding protein 7): involved in, IMP PMID:15300250
- LEF1 (lymphoid enhancer binding factor 1): involved in, ISS
- TGFB3 (transforming growth factor beta 3): involved in, ISS
- TGFBR3 (transforming growth factor beta receptor 3): involved in, ISS
- WNT11 (Wnt family member 11): involved in, IMP PMID:18413325
- WNT3A (Wnt family member 3A): involved in, IMP PMID:18413325
- WNT5A (Wnt family member 5A): involved in, IMP PMID:18413325
- WNT7A (Wnt family member 7A): involved in, IMP PMID:18413325
- WNT8A (Wnt family member 8A): involved in, IMP PMID:18413325

Genes annotated directly: involved in, ISS; IEA (5):
- LRRC32 (leucine rich repeat containing 32)
- TGFBR2 (transforming growth factor beta receptor 2)
- SMAD4 (SMAD family member 4)
- TGFB2 (transforming growth factor beta 2)
- SMAD2 (SMAD family member 2)

Further genes annotated to more specific terms (4):
- TBX1 (T-box transcription factor 1)
- SOX11 (SRY-box transcription factor 11)
- FOXE1 (forkhead box E1)
- COL11A2 (collagen type XI alpha 2 chain)

GO term: secondary palate development
The biological process whose specific outcome is the progression of the secondary palate from an initial condition to its mature state. This process begins with the formation of the structure and ends with the mature structure. The secondary palate is the part of the palate formed from the fusion of the two palatine shelves, extensions of the maxillary prominences.
Identifier: GO:0062009
Parent terms: is a roof of mouth development
Child terms with annotated genes: hard palate development (2); soft palate development (4)
